Sec22c
Mus musculus, miEAA, miRTarBase mature

microRNAs (7):
- mmu-miR-344c-3p
- mmu-miR-3089-5p
- mmu-miR-344-3p
- mmu-miR-1195
- mmu-miR-139-5p
- mmu-miR-804
- mmu-miR-3082-5p
